four-way junction DNA binding (GO:0000400)
Rattus norvegicus, miEAA, GO Annotations indirect mature

microRNAs (2):
rno-miR-132-3p, rno-miR-141-3p
